Organism: Arabidopsis thaliana
Source: Gene Ontology annotations
Aspect: molecular function
Evidence codes: IEA electronic annotation

Genes annotated directly (3):
- AT2G26800 (Aldolase superfamily protein): enables, IEA
- AT1G77060 (Phosphoenolpyruvate carboxylase family protein): enables, IEA
- AT1G21440 (Phosphoenolpyruvate carboxylase family protein): enables, IEA

Further genes annotated to more specific terms (16):
- AT1G24807 (Glutamine amidotransferase type 1 family protein)
- ECHID (enoyl-CoA hydratase/isomerase D)
- ASB1 (anthranilate synthase beta subunit 1)
- ASA2 (anthranilate synthase 2)
- AT1G25083 (Glutamine amidotransferase type 1 family protein)
- AT1G25155 (Glutamine amidotransferase type 1 family protein)
- AT3G02770 (Ribonuclease E inhibitor RraA/Dimethylmenaquinone methyltransferase)
- ICL (isocitrate lyase)
- ADCL (D-aminoacid aminotransferase-like PLP-dependent enzymes superfamily protein)
- AT5G16450 (Ribonuclease E inhibitor RraA/Dimethylmenaquinone methyltransferase)
- AT5G57890 (Glutamine amidotransferase type 1 family protein)
- AT1G75200 (flavodoxin family protein / radical SAM domain-containing protein)
- AT5G56260 (Ribonuclease E inhibitor RraA/Dimethylmenaquinone methyltransferase)
- AT3G55870 (ADC synthase superfamily protein)
- ASA1 (anthranilate synthase alpha subunit 1)
- AT1G24909 (Glutamine amidotransferase type 1 family protein)

GO term: oxo-acid-lyase activity
Catalysis of the cleavage of a C-C bond by other means than by hydrolysis or oxidation, of a 3-hydroxy acid.
Identifier: GO:0016833
Synonyms: oxo-acid lyase activity; oxoacid lyase activity
Parent terms: is a carbon-carbon lyase activity
Child terms with annotated genes: anthranilate synthase activity (9); hydroxymethylglutaryl-CoA lyase activity (1); isocitrate lyase activity (2); 4-amino-4-deoxychorismate lyase activity (1); 1,4-dihydroxy-2-naphthoyl-CoA synthase activity (1); 4-hydroxy-4-methyl-2-oxoglutarate aldolase activity (3); tRNA-4-demethylwyosine synthase activity (1)
